# poor metabolism of thiopurines

Organism: Danio rerio
Source: Alliance of Genome Resources disease annotations
Evidence codes: IEA electronic annotation

An inherited metabolic disease that is characterized by significantly reduced activity of an enzyme that helps the body process drugs called thiopurines.

Associated genes (2):
- tpmt.1 (thiopurine S-methyltransferase, tandem duplicate 1): implicated via orthology, IEA based on Tpmt (Mmu)
- tpmt.2 (thiopurine S-methyltransferase, tandem duplicate 2): implicated via orthology, IEA based on Tpmt (Mmu)

Further genes annotated to more specific terms (1):
nudt15

Identifier: DOID:0080172
Synonyms: 6 alpha mercaptopurine sensitivity; thiopurine methyltransferase deficiency; thiopurine S-methyltransferase deficiency; TPMTD; TPMT deficiency
Parent terms: is a autosomal recessive disease; is a drug allergy; is a purine-pyrimidine metabolic disorder; is a inherited metabolic disorder
Child terms with annotated genes: poor metabolism of thiopurines 2 (1); poor metabolism of thiopurines 1 (2)
